Organism: Rattus norvegicus
Source: Gene Ontology annotations
Aspect: biological process
Evidence codes: IBA biological aspect of ancestor; IEA electronic annotation; ISO sequence orthology; ISS sequence or structural similarity

Genes annotated directly (6):
- Chrna1 (cholinergic receptor nicotinic alpha 1 subunit): involved in, IEA; ISO
- Kcna1 (potassium voltage-gated channel subfamily A member 1): involved in, ISS; ISO
- Mycbp2 (MYC binding protein 2): involved in, IEA; ISO
- Opa3 (outer mitochondrial membrane lipid metabolism regulator OPA3): acts upstream of or within, ISO | involved in, IBA
- Uba5 (ubiquitin-like modifier activating enzyme 5): involved in, IEA; ISO
- Agtpbp1 (ATP/GTP binding carboxypeptidase 1): acts upstream of or within, ISO | involved in, ISO

Genes annotated directly: involved in, ISO (8):
Cntnap1, Dctn1, Hoxa1, Kcnab2, Cntnap2, Kcnq1, Stra6, Ednra

Genes annotated directly: acts upstream of or within, ISO (43):
Vps13a, Elp6, Selenon, Ighmbp2, Atp1a3, Slco1b2, Washc4, Grin1, Comp, Mecp2, Glra1, Fgf12, Mfsd8, Rogdi, Fmc1, Mdga2, Gmppa, Pex5, Hoxc10, Hexb, Pomk, Kcnj8, Cfh, Pmp22, Zmpste24,
Gba1, Atxn2, Uchl1, Sptbn4, Lonrf2, Glrb, Fkrp, Rac3, Cacna1a, Fgf14, Borcs7, Large1, Hoxd10, Icmt, Aars1, Spart, Filip1, Spg21

Further genes annotated to more specific terms (157):
Abl1, Abl2, Abr, Adarb1, Adcy5, Adora2a, Adrb2, Aldh1a3, Ankfn1, Ap1s2, Aph1b, Aplp2, App, Ascl1, Atp2b2, Atp8a2, Bace1, Bcr, Bloc1s4, Ca3, Camk2b, Camta1, Ccdc78, Cdh23, Chd8,
Chrnb1, Chrnd, Chrne, Chrng, Chuk, Clic5, Cln3, Cln8, Clrn1, Comt, Csmd1, Ctnna2, Cwh43, Dbn1, Ddit3, Dlg4, Dmpk, Drd2, Drd3, Drd4, Dvl1, Eef2, Ei24, Fabp7, Foxs1,
Fxn, Gaa, Gabrb3, Gbx1, Gch1, Gigyf2, Gm2a, Gpr88, Grid2, Grin2a, Grin2b, Grin2c, Grin2d, Grin3a, Herc1, Hexa, Hipk2, Hmx3, Homer1, Hsp90aa1, Igdcc3, Iglon5, Ikbkb, Itpr1, Jph3,
Jph4, Jsrp1, Kcnh1, Kcnma1, LOC100360522, Map1a, Mb, Mdga1, Mtor, Myh10, Myh14, Myh3, Myh7, Myh8, Myo7a, Nbn, Nefl, Neurog1, Nkx6-2, Nlgn2, Nlgn3, Npas1, Npas3, Npr2, Nr4a3,
Nrxn1, Pafah1b1, Pcdh15, Pde8b, Penk, Pnkd, Pou4f1, Pou4f2, Pou4f3, Prkn, Prrt2, Psap, Pten, Ptprq, Rbfox1, Rbfox2, Rest, Rplp1, Rps6kb1, Ryr1, Scn1a, Shank1, Shank3, Slc1a3, Slc6a3,
Slitrk6, Slurp1, Sox2, Spr, Stac, Stac2, Stac3, Synm, Tcap, Tcf15, Tifab, Tlr4, Tmem150c, Tnf, Tnnc1, Tnnc2, Tnni1, Tnni2, Tnni3, Tnnt1, Tnnt3, Tnr, Tpp1, Tshz3, Tuba1a,
Ucn, Ush1c, Ush1g, Vps35, Vps54, Vti1a, Zfp212

GO term: neuromuscular process
Any process pertaining to the functions of the nervous and muscular systems of an organism.
Identifier: GO:0050905
Synonyms: neuromotor process; neuromuscular physiological process
Parent terms: is a nervous system process
Child terms with annotated genes: startle response (40); musculoskeletal movement (55); neuromuscular process controlling posture (21); neuromuscular process controlling balance (76)
